GO term: UDP-glucose:hexose-1-phosphate uridylyltransferase activity
Species: Schizosaccharomyces pombe
Database: Gene Ontology annotations
Description: Catalysis of the reaction: alpha-D-galactose 1-phosphate + UDP-D-glucose = alpha-D-glucose 1-phosphate + UDP-D-galactose.
Identifier: GO:0008108
Parent terms: is a uridylyltransferase activity
Aspect: molecular function
Evidence codes: IBA biological aspect of ancestor; IEA electronic annotation; IMP mutant phenotype; ISS sequence or structural similarity

Genes annotated directly (1):
- gal7 (galactose-1-phosphate uridylyltransferase Gal7): enables, IMP PMID:19942659; IEA; ISS; IBA
